# abnormal stomach epithelium morphology

Organism: Mus musculus
Source: Mouse Genome Informatics, Mammalian Phenotype annotations of single-gene genotypes

any structural anomaly of the epithelial layer of the stomach

Genes whose perturbation gives this phenotype (11):
- Runx3 (runt related transcription factor 3): Runx3<tm1Yito>/Runx3<tm1Yito> PMID:11955451
- Krt4 (keratin 4): Krt4<tm1Rak>/Krt4<tm1Rak> PMID:9727004
- Gdf11 (growth differentiation factor 11): Gdf11<tm1Sjl>/Gdf11<tm1Sjl> PMID:15548585
- Ttc7 (tetratricopeptide repeat domain 7): Ttc7<fsn>/Ttc7<fsn>; Ttc7<fsn>/Ttc7<fsn> PMID:1325193
- Grhl3 (grainyhead like transcription factor 3): Grhl3<tm1Bogi>/Grhl3<tm1Bogi> PMID:16949565
- Trp63 (transformation related protein 63): Trp63<tm1Fmc>/Trp63<tm1Fmc> PMID:21703447
- Slc4a2 (solute carrier family 4 (anion exchanger), member 2): Slc4a2<tm1Ges>/Slc4a2<tm1Ges> PMID:15123620
- Slc26a9 (solute carrier family 26, member 9): Slc26a9<tm1Sole>/Slc26a9<tm1Sole> PMID:19004773
- Kitl (kit ligand): Kitl<Sl>/Kitl<Sl-d> PMID:1325193
- Sharpin (SHANK-associated RH domain interacting protein): Sharpin<cpdm>/Sharpin<cpdm> PMID:8362989
- Erbb3 (erb-b2 receptor tyrosine kinase 3): Erbb3<tm1Gne>/Erbb3<tm1Gne> PMID:9362461

Further genes annotated to more specific terms (25):
A4gnt, Agr2, Atp2a2, Bhlha15, Ca2, Ca9, Cntn1, Foxl1, Hhip, Hnf1a, Kcne2, Keap1, Nfkb2, Ocln, Pgc, Sec23b, Shh, Slc9a1, Slc9a2, Slc9a4, Smad4, Spdef, Thbs1, Vsig1, Wipf1

Identifier: MP:0000471
Parent terms: is a abnormal stomach mucosa morphology
Child terms with annotated genes: abnormal stomach non-glandular epithelium morphology (5); abnormal stomach glandular epithelium morphology (19); stomach epithelial hyperplasia (8)
